Set: nuclear periphery (GO:0034399)
Species: Caenorhabditis elegans
Database: WormEnrichr library GO Cellular Component 2018
Set type: genes annotated to a Gene Ontology cellular component

Genes (18):
- C18A3.3 (putative rRNA-processing protein EBP2 homolog)
- emb-30 (Abnormal embryogenesis protein 30)
- fog-1 (RRM domain-containing protein)
- fog-3 (Anti-proliferative protein domain-containing protein)
- glb-26 (Globin-like protein 26)
- him-6 (RecQ-like DNA helicase blm-1)
- hpl-2 (Chromobox protein homolog hpl-2)
- imb-1 (Importin N-terminal domain-containing protein)
- imb-2 (Importin N-terminal domain-containing protein)
- imb-3 (Importin N-terminal domain-containing protein)
- lmn-1 (Lamin-1)
- mdf-1 (uncharacterized protein)
- ncbp-2 (Nuclear cap-binding protein subunit 2)
- puf-8 (PUM-HD domain-containing protein)
- snrp-40.1 (U5 small nuclear ribonucleoprotein 40 kDa protein)
- snrp-40.2 (WD_REPEATS_REGION domain-containing protein)
- tcer-1 (Transcription elongation regulator 1;WW domain-containing protein)
- xpo-3 (Exportin-T)
